microRNA set: Sharpin
Species: Mus musculus
Database: miEAA, NPInter mature

microRNAs (4):
mmu-miR-493-3p, mmu-miR-1962, mmu-miR-665-3p, mmu-miR-485-5p
